# Nomifensine

Organism: Homo sapiens
Source: DSigDB
Evidence: text mining of abstracts

Genes named with it (2):
- CYP2C8 (cytochrome P450 family 2 subfamily C member 8): PMID 20595377, 20595377, 20595377, 20595377, 20595377, 20595377
- SLC6A3 (solute carrier family 6 member 3): PMID 20506223, 21144620, 20605908, 22389194, 21689106, 24562969
